# RP11-445P19.1

Organism: Homo sapiens
Source: miEAA, NPInter mature

microRNAs (3):
- hsa-miR-301a-3p
- hsa-miR-301b-3p
- hsa-miR-3666
